Organism: Danio rerio
Source: Alliance of Genome Resources disease annotations
Evidence codes: IEA electronic annotation

Associated genes (2):
- tnfa (tumor necrosis factor a (TNF superfamily, member 2)): implicated via orthology, IEA based on TNF (Hsa)
- tnfb (tumor necrosis factor b (TNF superfamily, member 2)): implicated via orthology, IEA based on TNF (Hsa)

Disease: immunodeficiency 127
A primary immunodeficiency disease that is characterized by increased susceptibility to recurrent pulmonary infection with Mycobacterium tuberculosis and that has material basis in homozygous mutation in the TNF gene on chromosome 6p21.
Identifier: DOID:0061092
Synonyms: IMD127; Immunodeficiency 127, mycobacteriosis, autosomal recessive
Parent terms: is a autosomal recessive disease; is a primary immunodeficiency disease
